Autosomal dominant generalized epidermolysis bullosa simplex, severe form
Homo sapiens, Orphanet rare diseases and associated genes

Epidermolysis bullosa simplex, Dowling-Meara type (EBS-DM) is a basal subtype of epidermolysis bullosa simplex (EBS) characterized by the presence of generalized vesicles and small blisters in grouped or arcuate configuration.

Identifier: ORPHA:79396
Parent terms: is a Epidermolysis bullosa simplex without extracutaneous involvement

Associated genes (2):
- KRT14 (keratin 14): disease-causing germline mutation(s), PMID:20301543
- KRT5 (keratin 5): disease-causing germline mutation(s), PMID:20301543
